Organism: Homo sapiens
Source: Alliance of Genome Resources disease annotations
Evidence codes: IAGP association of genotype and phenotype; IEA electronic annotation

Associated genes (1):
- CSF3R (colony stimulating factor 3 receptor): implicated, IAGP | implicated via orthology, IEA based on Csf3r (Mmu)

Disease: hereditary neutrophilia
A leukocyte disease characterized by autosomal dominant inheritance of lifelong, persistent elevated neutrophil counts primarily consisting of segmented neutrophils that has material basis in heterozygous mutation in the colony stimulating factor 3 receptor (CSF3R) gene on chromosome 1p34.
Identifier: DOID:0090120
Parent terms: is a autosomal dominant disease; is a leukocyte disease
